Organism: Mus musculus
Source: Gene Ontology annotations
Aspect: biological process
Evidence codes: IEA electronic annotation; IMP mutant phenotype; ISO sequence orthology

Genes annotated directly (5):
- Fabp1 (fatty acid binding protein 1, liver): acts upstream of or within, IMP PMID:23401290
- Gclm (glutamate-cysteine ligase, modifier subunit): involved in, IEA
- Ugt1a1 (UDP glucuronosyltransferase 1 family, polypeptide A1): acts upstream of or within, IMP PMID:33961837
- Myocd (myocardin): involved in, ISO
- Gsk3b (glycogen synthase kinase 3 beta): involved in, ISO

GO term: hepatic stellate cell activation
A change in the morphology or behavior of a hepatic stellate cell resulting from exposure to a cytokine, chemokine, hormone, cellular ligand or soluble factor.
Identifier: GO:0035733
Parent terms: is a fibroblast activation
